Organism: Homo sapiens
Source: Harmonizome dataset GO Biological Process Annotations
Set type: biological process
Association: gene-biological process associations from curated gene annotations
Measurement: association by literature curation

Genes (17):
- ACE (angiotensin I converting enzyme)
- GREM1 (gremlin 1, DAN family BMP antagonist)
- INS (insulin)
- MRE11 (MRE11 double strand break repair nuclease)
- NBN (nibrin)
- NEK10 (NIMA related kinase 10)
- NGF (nerve growth factor)
- PDGFA (platelet derived growth factor subunit A)
- PDGFB (platelet derived growth factor subunit B)
- RAD50 (RAD50 double strand break repair protein)
- RAP2A (RAP2A, member of RAS oncogene family)
- RAP2B (RAP2B, member of RAS oncogene family)
- RAP2C (RAP2C, member of RAS oncogene family)
- SRC (SRC proto-oncogene, non-receptor tyrosine kinase)
- TOM1L1 (target of myb1 like 1 membrane trafficking protein)
- VEGFA (vascular endothelial growth factor A)
- VEGFC (vascular endothelial growth factor C)

Gene list: positive regulation of protein autophosphorylation
Any process that activates or increases the frequency, rate or extent of the phosphorylation by a protein of one or more of its own residues. (Gene Ontology, GO_0031954)
Link: http://amigo.geneontology.org/amigo/term/GO:0031954
